Organism: Xenopus laevis
Source: Gene Ontology annotations
Aspect: molecular function
Evidence codes: IEA electronic annotation

Genes annotated directly: enables, IEA (5):
- glul.L (glutamate-ammonia ligase L homeolog)
- glul.S (glutamate-ammonia ligase S homeolog)
- glull.L (glutamate-ammonia ligase like 1 L homeolog)
- glull.S (glutamate-ammonia ligase like 1 S homeolog)
- lgsn.L

GO term: glutamine synthetase activity
Catalysis of the reaction: ATP + L-glutamate + NH4+ = ADP + H+ + L-glutamine + phosphate.
Identifier: GO:0004356
Synonyms: glutamate-ammonia ligase activity
Parent terms: is a ammonia ligase activity
